Organism: Xenopus tropicalis
Source: Alliance of Genome Resources disease annotations
Evidence codes: IEA electronic annotation

Associated genes (1):
- abca4 (ATP binding cassette subfamily A member 4): implicated via orthology, IEA based on ABCA4 (Hsa)

Disease: Stargardt disease 1
A stargardt disease that is characterized by juvenile-onset macular dystrophy with rapid central visual impairment, progressive bilateral atrophy of the foveal retinal pigment epithelium, and the frequent appearance of yellowish flecks, defined as lipofuscin deposits, around the macula and/or in the central and near-peripheral areas of the retina and has material basis in homozygous or compound heterozygous mutation in the ABCA4 gene on chromosome 1p22.
Identifier: DOID:0061241
Synonyms: Macular dystrophy with flecks type 1; SEVERE EARLY-CHILDHOOD-ONSET RETINAL DYSTROPHY; Stargardt disease, recessive; STGD1
Parent terms: is a autosomal recessive disease; is a Stargardt disease; is a Retinal Dystrophy, Early Onset Severe
